Organism: Mus musculus
Source: MSigDB 2026.2.Mm, GO cellular component

Members (10):
Gm24105, Gm24576, Rn7s6, Srp14, Srp19, Srp54a, Srp54c, Srp68, Srp72, Srp9

Set: GOCC_SIGNAL_RECOGNITION_PARTICLE
signal recognition particle
Exact source: GO:0048500
